Organism: Homo sapiens
Source: Enrichr library Rummagene transcription factors
Set type: gene sets mined from supplementary tables of open-access papers
Resource: https://rummagene.com/

Genes (48):
AMFR AMIGO2 ANAPC7 ANKFY1 ANKLE2 ANKRD12 ANKRD16 ANKRD17 ANKRD33 ANKRD34B ANKRD46 ANKRD49 ANKS6 ANO1 ANO3 AOC3 APBB2 APH1B APOLD1 APPBP2 ARCN1 ARFGEF2 ARGLU1 ARHGAP20 ARHGAP42
ARHGAP6 ARHGEF37 ARHGEF7 ARHGEF9 ARID2 ARL13B ARMC8 ARMCX5 ARPC5L ARRB1 ARRDC2 ARRDC3 ARSB ATAD1 ATAD2 ATG14 ATP13A3 ATP1B4 ATP6V0A2 ATP6V1E1 ATP6V1E2 ATP6V1G1 ATPAF1

Gene list: PMC3526356-supp Jem.20121387 JEM 20121387 sm.pdf-7-ALS2CR8 CARF
Study: PMC3526356
